Curated Gene Ontology annotations of one organism
Evidence codes: IDA direct assay; ISS sequence or structural similarity

3-oxosteroid 1-dehydrogenase activity (molecular function, GO:0047571)
- Q04616 (3-oxosteroid 1-dehydrogenase): enables, IDA PMID:7916596

FMN adenylyltransferase activity (molecular function, GO:0003919)
- ribF (Putative bifunctional riboflavin kinase/FMN adenylyltransferase): enables, ISS

riboflavin kinase activity (molecular function, GO:0008531)
- ribF: enables, ISS

plasma membrane (cellular component, GO:0005886)
- Q04616: located in, ISS

steroid metabolic process (biological process, GO:0008202)
- Q04616: involved in, IDA PMID:7916596

Organism: Rhodococcus opacus
